GO term: L-ascorbate:sodium symporter activity
Species: Danio rerio
Database: Gene Ontology annotations
Description: Enables the transfer of a solute or solutes from one side of a membrane to the other according to the reaction: L-ascorbate(out) + Na+(out) = L-ascorbate(in) + Na+(in).
Identifier: GO:0008520
Parent terms: is a organic acid:sodium symporter activity; is a carbohydrate:monoatomic cation symporter activity; is a monosaccharide transmembrane transporter activity; is a carboxylic acid transmembrane transporter activity
Aspect: molecular function
Evidence codes: IBA biological aspect of ancestor

Genes annotated directly (2):
- slc23a2 (solute carrier family 23 member 2): enables, IBA
- slc23a1 (solute carrier family 23 member 1): enables, IBA
